Organism: Homo sapiens
Source: miEAA, miRWalk GO mature

microRNAs (4):
- hsa-miR-335-5p
- hsa-miR-26b-5p
- hsa-miR-7-5p
- hsa-miR-21-5p

microRNA set: GO0003091 renal water homeostasis
